GO term: mitogen-activated protein kinase binding
Species: Xenopus laevis
Database: Gene Ontology annotations
Description: Binding to a mitogen-activated protein kinase.
Identifier: GO:0051019
Synonyms: MAP kinase binding; MAPK binding
Parent terms: is a protein kinase binding
Aspect: molecular function
Evidence codes: ISS sequence or structural similarity

Genes annotated directly (1):
- tpr.S (translocated promoter region, nuclear basket protein S homeolog): enables, ISS
